Set: REACTOME_INORGANIC_ANION_EXCHANGE_BY_SLC26_TRANSPORTERS
Species: Mus musculus
Database: MSigDB 2026.2.Mm, Reactome pathways
Description: Inorganic anion exchange by SLC26 transporters
Exact source: R-MMU-427601

Members (8):
- Slc26a2 (solute carrier family 26 (sulfate transporter), member 2)
- Slc26a11 (solute carrier family 26, member 11)
- Slc26a4 (solute carrier family 26, member 4)
- Slc26a3 (solute carrier family 26, member 3)
- Slc26a6 (solute carrier family 26, member 6)
- Slc26a1 (solute carrier family 26 (sulfate transporter), member 1)
- Slc26a9 (solute carrier family 26, member 9)
- Slc26a7 (solute carrier family 26, member 7)
